Pancreas-endothelial cell
Homo sapiens, Harmonizome dataset Tabula Sapiens Gene-Cell Associations

endothelial cell from pancreas associated with CL_0000115 (Tabula Sapiens)

Set type: cell type
Association: gene-cell type associations by differential expression of gene across cell types
Measurement: gene expression by RNA-seq

Genes (100):
MADCAM1 ADM5 FAM167B CD320 ENPP2 GALNT18 GPR146 PLVAP TGFBR2 SOX18 SLCO2A1 MAG GIMAP7 CYYR1 NKX2-3 EHD4 PCDH17 EXOC3L2 EFCC1 FAM13C ITGA1 GBP4 KDR ID1 HEY1
PIK3R3 CLEC14A HEG1 FAM110D TM4SF18 TMEM204 GNA14 ENG GIMAP6 RASA4 GIMAP4 GNG11 HLA-DRB5 PDE7B SEMA6C MAP3K6 VWA1 ADCY4 RAMP3 HYAL2 GIMAP8 MIER2 LAYN TOX2 LNX1
BMPR2 GIPC3 GPRC5B GALR1 PTPRB CA4 ID3 SH2D3C ZNF792 EXOC3L1 EPAS1 HECW2 SLC35G2 SLC16A14 JAM2 VAMP5 LRRC32 PDE1C SHE KIF19 THSD1 TNFSF10 BAALC HLA-F ATOH8
RELL1 ESAM DGKE RAPGEF4 EGFL7 PECAM1 PKP4 KANK3 P2RY6 EPHB4 SEC14L1 MCTP1 ACE TMEM255B S1PR1 TIPE1 LIFR PODXL NOTCH4 ELK3 CYSLTR1 CASKIN2 ICAM2 LRRTM2 ZNF366
